BL4540 (SMARCAL1)
Homo sapiens, Harmonizome dataset NURSA Protein Complexes

Set type: protein complex
Association: protein-protein complex associations by identification of protein in complex recovered using IP-MS
Measurement: protein complex by immuno-precipitation followed by mass spectrometry

Genes (46):
ACTG2, APOA4, C4B, CSTA, DCD, DSG1, DSP, EEF1A1, EEF1G, FHL3, FLNA, GCN1, H2AC7, H2BC10, HNRNPU, HSP90AA1, HSP90AB1, HSPA1B, HSPA2, HSPA5, HSPA6, HSPA8, HSPB1, LMNA, LYZ,
NLGN4Y, NUMA1, PTF1A, RAD51, RPA1, RPA2, RPA3, RPL10, RPL7, SMARCAL1, STAT3, TUBA1C, TUBA3E, TUBB, TUBB2A, TUBB4B, TUBB6, TUBB7P, UBQLN4, XRCC6, ZNF800
